Organism: Homo sapiens
Source: Probes & Drugs

Targets (4):
- BTK (Bruton tyrosine kinase): covalent; biochemical pActivity 8.36; cellular pActivity 8.36
- BMX (BMX non-receptor tyrosine kinase): cellular pActivity 6.74
- EGFR (epidermal growth factor receptor): cellular pActivity 6.24
- ITK (IL2 inducible T cell kinase): cellular pActivity 4.82

Compound: PD224887
